Organism: Homo sapiens
Source: Enrichr library Rare Diseases GeneRIF Gene Lists
Set type: genes associated with a disease
Resource: https://www.ncbi.nlm.nih.gov/gene/about-generif

Genes (164):
GSK3B, HAVCR2, MIR21, ALDH1A1, HIF1A, ACKR3, SOCS3, CD274, FGFR1, VEGFA, SOX2, BCL2, IL6, MMP9, ROR1, POSTN, PIK3CA, SNAI2, HAS2, CEACAM5, ESR1, KRT7, MUC1, BANCR, SLC2A1,
DCLK1, BCL6, MKI67, HULC, SRXN1, MIR218-1, MACC1, CCAT2, MYC, KRAS, H19, PVT1, MIR146A, CDKN1C, MUC16, STMN1, RHOA, MIR451A, CDKN2A, MIR195, CYTOR, CAV1, NES, EPCAM, SIRT1,
DNMT1, MMP11, PDPN, MIR133A1, CXCL12, NFKB1, MIF, CXCR4, SOX4, FLT4, EGFR, SIGLEC1, TIMP2, FOXA1, MIR34A, VIM, TERT, CD44, MIR30A, NEAT1, AKT1, EIF4E, YAP1, BSG, PTEN,
RAD51, KRT19, CDH1, FOXO3, NFE2L2, CDH2, BRAF, MAPK1, TGFB1, RUNX3, ERBB2, CDC42, TWIST1, IGF2, TP53, OLFM4, SPRY4-IT1, VEGFD, MLH1, DAPK1, PROM1, NRAS, FOXP3, HDAC3, TG,
HMGB1, MIR381, STAT3, MIR138-1, CUL7, PTGS2, CCR7, BDNF, ESR2, ZEB1, CCND1, MEG3, EPAS1, MIR203A, WNT1, SNHG1, SPARC, MIR126, MIR148A, HOTAIR, MGMT, CDKN1A, MIR143, APC, MIR152,
CCR5, MET, HAGLR, LAPTM4B, MAPK14, MIR30D, EZR, ERCC1, IGF1R, MMP1, FOXM1, VTCN1, RET, MTDH, BIRC5, MMP2, BRCA2, MIR144, ZEB2, CXCL8, BRCA1, MIR145, AR, HMGA2, MIR455,
TLR4, CTNNB1, NOTCH1, PTK2, EZH2, MTOR, MIR124-1, TUG1, SNAI1, LAMTOR5, VEGFC, MIR212, PDCD1, WFDC2

Set: Lymph node neoplasm
